ER lumen protein retrieval receptor activity
Homo sapiens, Gene Ontology annotations

Binding to an endoplasmic reticulum (ER) retention sequence, a short stretch of amino acids found in a protein that acts as a signal to retain the protein within the ER.

Identifier: GO:0046923
Synonyms: endoplasmic reticulum retention sequence binding
Parent terms: is a signal sequence receptor activity
Aspect: molecular function
Evidence codes: IBA biological aspect of ancestor; IDA direct assay; IEA electronic annotation; NAS non-traceable author statement

Genes annotated directly (5):
- CEMIP (cell migration inducing hyaluronidase 1): enables, IDA PMID:23990668
- KCNIP2 (potassium voltage-gated channel interacting protein 2): enables, NAS PMID:11287421
- KDELR1 (KDEL endoplasmic reticulum protein retention receptor 1): enables, IDA PMID:18086916; IDA PMID:8392934; IEA; IBA
- KDELR2 (KDEL endoplasmic reticulum protein retention receptor 2): enables, IDA PMID:1325562; IDA PMID:18086916; IEA; IBA
- KDELR3 (KDEL endoplasmic reticulum protein retention receptor 3): enables, IDA PMID:18086916; IEA; IBA
